Compounds and their targets, DrugCentral
Organism: Influenza A virus (A/duck/Laos/25/2006(H5N1))

oseltamivir: Neuraminidase (C4LRQ6; pKi 8.96; enzyme)
zanamivir: Neuraminidase (C4LRQ6; pKi 9.3; enzyme)
